NAD-dependent deacetylase sirtuin-1 (SIRT1)
Therapeutic Target Database, clinical trial target

Gene: SIRT1
Synonyms: hSIRT1; hSIR2; SIR2L1; SIR2-like protein 1; Regulatory protein SIR2 homolog 1; NAD-dependent protein deacetylase sirtuin-1
Class: Carbon-nitrogen hydrolase
EC number: EC 3.5.1.-
Function: Can modulate chromatin function through deacetylation of histones and can promote alterations in the methylation of histones and DNA, leading to transcriptional repression. Deacetylates a broad range of transcription factors and coregulators, thereby regulating target gene expression positively and negatively. Serves as a sensor of the cytosolic ratio of NAD(+)/NADH which is altered by glucose deprivation and metabolic changes associated with caloric restriction. Is essential in skeletal muscle cell differentiation and in response to low nutrients mediates the inhibitory effect on skeletal myoblast differentiation which also involves 5'-AMP-activated protein kinase (AMPK) and nicotinamide phosphoribosyltransferase (NAMPT). Component of the eNoSC (energy-dependent nucleolar silencing) complex, a complex that mediates silencing of rDNA in response to intracellular energy status and acts by recruiting histone-modifying enzymes. The eNoSC complex is able to sense the energy status of cell: upon glucose starvation, elevation of NAD(+)/NADP(+) ratio activates SIRT1, leading to histone H3 deacetylation followed by dimethylation of H3 at 'Lys-9' (H3K9me2) by SUV39H1 and the formation of silent chromatin in the rDNA locus. Deacetylates 'Lys-266' of SUV39H1, leading to its activation. Inhibits skeletal muscle differentiation by deacetylating PCAF and MYOD1. Deacetylates H2A and 'Lys-26' of HIST1H1E. Deacetylates 'Lys-16' of histone H4 (in vitro). Involved in NR0B2/SHP corepression function through chromatin remodeling: Recruited to LRH1 target gene promoters by NR0B2/SHP thereby stimulating histone H3 and H4 deacetylation leading to transcriptional repression. Proposed to contribute to genomic integrity via positive regulation of telomere length; however, reports on localization to pericentromeric heterochromatin are conflicting. Proposed to play a role in constitutive heterochromatin (CH) formation and/or maintenance through regulation of the available pool of nuclear SUV39H1. Upon oxidative/metabolic stress decreases SUV39H1 degradation by inhibiting SUV39H1 polyubiquitination by MDM2. This increase in SUV39H1 levels enhances SUV39H1 turnover in CH, which in turn seems to accelerate renewal of the heterochromatin which correlates with greater genomic integrity during stress response. Deacetylates 'Lys-382' of p53/TP53 and impairs its ability to induce transcription-dependent proapoptotic program and modulate cell senescence. Deacetylates TAF1B and thereby represses rDNA transcription by the RNA polymerase I. Deacetylates MYC, promotes the association of MYC with MAX and decreases MYC stability leading to compromised transformational capability. Deacetylates FOXO3 in response to oxidative stress thereby increasing its ability to induce cell cycle arrest and resistance to oxidative stress but inhibiting FOXO3-mediated induction of apoptosis transcriptional activity; also leading to FOXO3 ubiquitination and protesomal degradation. Appears to have a similar effect on MLLT7/FOXO4 in regulation of transcriptional activity and apoptosis. Deacetylates DNMT1; thereby impairs DNMT1 methyltransferase-independent transcription repressor activity, modulates DNMT1 cell cycle regulatory function and DNMT1-mediated gene silencing. Deacetylates RELA/NF-kappa-B p65 thereby inhibiting its transactivating potential and augments apoptosis in response to TNF-alpha. Deacetylates HIF1A, KAT5/TIP60, RB1 and HIC1. Deacetylates FOXO1 resulting in its nuclear retention and enhancement of its transcriptional activity leading to increased gluconeogenesis in liver. Inhibits E2F1 transcriptional activity and apoptotic function, possibly by deacetylation. Involved in HES1- and HEY2-mediated transcriptional repression. In cooperation with MYCN seems to be involved in transcriptional repression of DUSP6/MAPK3 leading to MYCN stabilization by phosphorylation at 'Ser-62'. Deacetylates MEF2D. Required for antagonist-mediated transcription suppression of AR-dependent genes which may be linked to local deacetylation of histone H3. Represses HNF1A-mediated transcription. Required for the repression of ESRRG by CREBZF. Deacetylates NR1H3 and NR1H2 and deacetylation of NR1H3 at 'Lys-434' positively regulates transcription of NR1H3:RXR target genes, promotes NR1H3 proteosomal degradation and results in cholesterol efflux; a promoter clearing mechanism after reach round of transcription is proposed. Involved in lipid metabolism. Implicated in regulation of adipogenesis and fat mobilization in white adipocytes by repression of PPARG which probably involves association with NCOR1 and SMRT/NCOR2. Deacetylates p300/EP300 and PRMT1. Deacetylates ACSS2 leading to its activation, and HMGCS1 deacetylation. Involved in liver and muscle metabolism. Through deacteylation and activation of PPARGC1A is required to activate fatty acid oxidation in skeletel muscle under low-glucose conditions and is involved in glucose homeostasis. Involved in regulation of PPARA and fatty acid beta-oxidation in liver. Involved in positive regulation of insulin secretion in pancreatic beta cells in response to glucose; the function seems to imply transcriptional repression of UCP2. Proposed to deacetylate IRS2 thereby facilitating its insulin-induced tyrosine phosphorylation. Deacetylates SREBF1 isoform SREBP-1C thereby decreasing its stability and transactivation in lipogenic gene expression. Involved in DNA damage response by repressing genes which are involved in DNA repair, such as XPC and TP73, deacetylating XRCC6/Ku70, and faciliting recruitment of additional factors to sites of damaged DNA, such as SIRT1-deacetylated NBN can recruit ATM to initiate DNA repair and SIRT1-deacetylated XPA interacts with RPA2. Also involved in DNA repair of DNA double-strand breaks by homologous recombination and specifically single-strand annealing independently of XRCC6/Ku70 and NBN. Transcriptional suppression of XPC probably involves an E2F4:RBL2 suppressor complex and protein kinase B (AKT) signaling. Transcriptional suppression of TP73 probably involves E2F4 and PCAF. Deacetylates WRN thereby regulating its helicase and exonuclease activities and regulates WRN nuclear translocation in response to DNA damage. Deacetylates APEX1 at 'Lys-6' and 'Lys-7' and stimulates cellular AP endonuclease activity by promoting the association of APEX1 to XRCC1. Increases p53/TP53-mediated transcription-independent apoptosis by blocking nuclear translocation of cytoplasmic p53/TP53 and probably redirecting it to mitochondria. Deacetylates XRCC6/Ku70 at 'Lys-539' and 'Lys-542' causing it to sequester BAX away from mitochondria thereby inhibiting stress-induced apoptosis. Is involved in autophagy, presumably by deacetylating ATG5, ATG7 and MAP1LC3B/ATG8. Deacetylates AKT1 which leads to enhanced binding of AKT1 and PDK1 to PIP3 and promotes their activation. Proposed to play role in regulation of STK11/LBK1-dependent AMPK signaling pathways implicated in cellular senescence which seems to involve the regulation of the acetylation status of STK11/LBK1. Can deacetylate STK11/LBK1 and thereby increase its activity, cytoplasmic localization and association with STRAD; however, the relevance of such activity in normal cells is unclear. In endothelial cells is shown to inhibit STK11/LBK1 activity and to promote its degradation. Deacetylates SMAD7 at 'Lys-64' and 'Lys-70' thereby promoting its degradation. Deacetylates CIITA and augments its MHC class II transactivation and contributes to its stability. Deacteylates MECOM/EVI1. Deacetylates PML at 'Lys-487' and this deacetylation promotes PML control of PER2 nuclear localization. During the neurogenic transition, repress selective NOTCH1-target genes through histone deacetylation in a BCL6-dependent manner and leading to neuronal differentiation. Regulates the circadian expression of several core clock genes, including ARNTL/BMAL1, RORC, PER2 and CRY1 and plays a critical role in maintaining a controlled rhythmicity in histone acetylation, thereby contributing to circadian chromatin remodeling. Deacetylates ARNTL/BMAL1 and histones at the circadian gene promoters in order to facilitate repression by inhibitory components of the circadian oscillator. Deacetylates PER2, facilitating its ubiquitination and degradation by the proteosome. Protects cardiomyocytes against palmitate-induced apoptosis. Deacetylates XBP1 isoform 2; deacetylation decreases protein stability of XBP1 isoform 2 and inhibits its transcriptional activity. Deacetylates PCK1 and directs its activity toward phosphoenolpyruvate production promoting gluconeogenesis. Involved in the CCAR2-mediated regulation of PCK1 and NR1D1. Deacetylates CTNB1 at 'Lys-49'. In POMC (pro-opiomelanocortin) neurons, required for leptin-induced activation of PI3K signaling.  NAD-dependent protein deacetylase that links transcriptional regulation directly to intracellular energetics and participates in the coordination of several separated cellular functions such as cell cycle, response to DNA damage, metobolism, apoptosis and autophagy.

Drugs by highest clinical status
Phase 3: Resveratrol (inhibitor)
Phase 2: GSK2245840 (modulator); SEN-196 (inhibitor); MB-12066 (modulator)
Phase 1: SRT2379 (modulator); SRT3025 (modulator)
Patented: PMID25435179-Compound-WO2012106509Salermide (inhibitor); CAMBINOL (inhibitor); PMID25435179-Compound-WO2012106509CAY10602 (inhibitor); PMID25435179-Compound-WO2012106509Tenovin-6 (inhibitor)
Discontinued in Phase 2: GSK184072 (activator)
Investigative: Meta-sirtinol (inhibitor); 2H-chromeno[2,3-d]pyrimidine-2,4(3H)-dione (inhibitor); (R)-sirtinol (inhibitor); SRT1720 (activator); YK-3237 (inhibitor); splitomicin (inhibitor); 2,3,4,9-tetrahydro-1H-carbazole-1-carboxamide (inhibitor); (S)-sirtinol (inhibitor); Para-sirtinol (inhibitor); Ro31-8220 (inhibitor); RO-316233 (inhibitor)
